complex cortical dysplasia with other brain malformations 9
Rattus norvegicus, Alliance of Genome Resources disease annotations

A complex cortical dysplasia with other brain malformations characterized by profoundly impaired motor and cognitive development apparent from early infancy that has material basis in homozygous mutation in the CTNNA2 gene on chromosome 2p12.

Identifier: DOID:0061138
Synonyms: CDCBM9
Parent terms: is a autosomal recessive disease; is a complex cortical dysplasia with other brain malformations
Evidence codes: IEA electronic annotation

Associated genes (1):
- Ctnna2 (catenin alpha 2): implicated via orthology, IEA based on CTNNA2 (Hsa)
